Organism: Gallus gallus
Source: Gene Ontology annotations
Aspect: cellular component
Evidence codes: IEA electronic annotation

Genes annotated directly (2):
- LNPK (lunapark, ER junction formation factor): located in, IEA
- ATL2 (atlastin GTPase 2): is active in, IEA | located in, IEA

GO term: endoplasmic reticulum tubular network membrane
The membrane of the endoplasmic reticulum tubular network.
Identifier: GO:0098826
Parent terms: is a endoplasmic reticulum membrane; part of endoplasmic reticulum tubular network
